Gene set: pigment cell development (GO:0070285)
Species: Drosophila melanogaster
Database: FlyEnrichr library GO Biological Process GeneRIF Predicted zscore
Set type: genes predicted for the term from their co-expression with genes already linked to it

Genes (111):
18w, ab, Act5C, AGO1, Ance, ato, B-H1, B-H2, bowl, br, Cad96Ca, Cad99C, CBP, chn, ci, Cirl, crb, CtBP, dac, Dad, dally, DCP2, Delta, Dlish, Dll,
dlp, dpp, drl, ds, ec, EcR, ed, Egfr, emc, en, Eph, esn, eya, eyg, Fas3, fj, fng, ft, fw, fz, fz2, gl, Gli, gogo, grh,
gukh, hbs, heph, hh, hid, Hsp27, hth, ihog, Inx2, Inx3, jing, kkv, klar, knk, kug, lbl, Lrt, mid, mirr, mth, N, nkd, noc, Nrg, Nrx-IV,
numb, ogre, pk, PlexB, Psi, psq, Ptp10D, pyd, rn, rols, rst, salm, sano, sas, sdk, Sema2b, Ser, shf, shg, sinu, so, ss, stan, Sxl, tara,
TBPH, tkv, tnc, Toll-7, Tollo, trn, uif, vari, wnd, Wnt5, zip
